# PMC3937590-gb-2013-14-10-r110-S7.xlsx-AKT1-2 inhibitor-AKT1-2 Inhibitor RF - Exon Array AKT1

Organism: Homo sapiens
Source: Enrichr library Rummagene kinases
Set type: gene sets mined from supplementary tables of open-access papers
Resource: https://rummagene.com/

Genes (1326):
MX1, RNF144B, IFITM2, GRB7, TFAP2C, CD82, LCP1, UCP2, PXDN, KYNU, TFF3, KCNK5, RAB27B, TGFB3, PSMD3, PLAT, WIPF2, CNIH2, FOXA1, DSP, PHLDA1, TPM2, TNFRSF10A, MAMLD1, CREB3L1,
PELI1, TBC1D9, TFF1, KRT6C, PCSK6, OAS1, RHOV, GNA15, SLC39A14, LMX1B, OLFM1, STC2, DDHD2, AMIGO2, IL6ST, PRSS12, SP6, DDIAS, RASA3, PDZK1IP1, ST8SIA6, ATP2C2, PTEN, P3H1, MGAT4A,
STAT1, VSTM2L, IL17RB, LURAP1L, HSD17B1, GPRC5C, CGAS, ARHGAP26, TENT5A, EDARADD, PLCH1, IGF1R, NFE2L3, GJC1, FOSL1, ACSL4, CDK14, IRX2, NT5C2, SFMBT2, GADD45A, MTARC2, MYORG, NRN1, STC1,
SLC24A3, CDC6, FERMT1, RORC, GREB1, TMC7, TAGLN, EFHD1, ZNF679, GLS, NIPAL2, BET1, CNTNAP3B, IGFBP2, FGFR1, HID1, CDKN1A, KRT5, GBA2, COL6A2, SDCBP2, IGFBP6, FAM114A1, UPP1, CMTM7,
MAGED2, GTF2H2C_2, CRABP1, RNASE4, CORO2A, CACNA1H, CHST11, BMP7, PDGFC, MLLT6, SLC6A14, APOL6, MFSD2A, TACSTD2, ATOSA, TGFBR2, SSBP2, ZNF160, OLFM2, RAPGEF5, TUBA4A, SHISA2, TMEM62, USP6, RAB11FIP1,
HEG1, TLE4, LANCL2, ODC1, STAC, SPARC, ELP2, ENC1, EPAS1, PRKAR2B, PLPP5, SIX1, TSPAN1, RARRES1, MEX3A, UGT1A6, ERBB3, IGFBP3, GAB2, CAPN13, ATG5, GSTP1, FADS2, TMEM8B, ATP9A,
ARHGAP18, SYCP2, EGLN3, SMARCA1, ZNF486, NDRG2, MARVELD1, ID3, EPHB6, DCBLD1, EPHA2, P3H2, CCND1, RPS6KA2, EPHX2, ETS1, MYL9, LGALS1, MAP1B, TDRKH, ATP2A3, HYCC1, ANXA1, CAV1, STARD5,
KRABD5, GGT1, LOXL2, SACK1B, OPTN, CRISPLD2, LRIG1, ERBB2, APLP1, OAS2, VGLL1, FBXL20, DUSP7, PARD6B, TFPI2, GPX3, GK5, UPK3B, GRHL1, CD44, HBEGF, ZC2HC1A, GRAMD2A, BASP1, IGF2BP2,
BEX4, PEG3, SLC16A3, BST2, PLCB4, NHERF1, QPRT, TMTC1, DLX3, UQCRFS1P1, GPR176, AGPS, CD68, C1QTNF12, GSTT1, MIEN1, CREB3L4, ROR1, FZD4, SELENBP1, PRSS23, KLK6, UQCRFS1, ARHGDIB, ULBP2,
MUC5B, OASL, CYP4F2, KRT14, RAP1GAP, DCAF10, QRSL1, TNFSF10, ARFGEF3, SLPI, ZNF722, WLS, ALDH2, PTPRG, TRAM2, ROBO1, ADAMTS1, MT1X, TGFBI, FBP1, REEP6, GM2A, MAP4K4, GXYLT2, PLEKHS1,
GFRA1, RPS6KA5, SLC38A3, RNF145, CDKN2A, NFIA, NUPR1, KRT15, MAFB, CPE, SNTB1, COL6A1, STARD4, TMEM63C, UCHL1, TFCP2L1, MYBL1, SERPINB1, HERPUD1, CIBAR1, ECM1, IKZF5, PODXL, PLSCR1, CXADR,
PPARG, URI1, L1CAM, C8orf44-SGK3, MED24, S1PR3, CLDN4, GLIPR2, CXCL3, SIPA1L2, FKBP5, EFEMP1, MAP7D3, ARSJ, UBASH3B, MELTF, ITGB4, H3C13, CALCOCO2, NFIX, PSIP1, TNC, HENMT1, MMP14, ISYNA1,
ATP6V0A4, MGP, RHPN2, NCOA3, SLC1A3, FZD7, AMOT, PNPO, ZNF704, MALT1, SEMA4C, TH, MAB21L4, ABCA12, YIPF1, RND1, GSTM4, PTPRU, PDLIM4, SDR42E1, DENND1B, PLAUR, TRIM37, TMEM45A, PITPNC1,
GTF2H2C, APOBEC3H, HOXC10, CLMP, SDC2, SEPTIN3, CYP2J2, KAT6B, SIX2, SLC41A2, TGFBR3, EPB41L4A, FJX1, ADM, CTNNAL1, SLC16A5, SLC7A8, ZNHIT6, PSG6, TMEM45B, PSPH, LGALS9, DEPTOR, GPC6, PER3,
HOXB3, ST14, CWC25, CA5B, TSPAN12, GALNT10, PYCARD, NPR3, ZNF750, PLEK2, PPP2R2C, NDUFC2, GGTLC3, GPR137B, EPCAM, LGALS9B, ULBP3, EFS, KLRG2, OSBPL6, NRP1, ELN, LPCAT2, KDM5C, TTYH2,
CRIM1, ST3GAL1, CEACAM7, EDN1, VIM, RSF1, KRT81, BDKRB1, MAPK13, CRISP3, AGR2, PMEPA1, SGK3, CYP4F11, DKK1, SLC40A1, LAMC2, ITGB8, SEPTIN5, SPART, KLF6, SMIM14, FMNL2, PPFIBP2, ALOX15,
LOX, AMOTL1, FSCN1, CNTNAP3, DNER, AAMDC, CD109, CTNND2, F3, LIX1L, BRD9, VTCN1, POPDC3, MALL, SLC4A11, SCUBE2, PGM2L1, AKR1B1, NNMT, TRIB2, KCNS3, TPCN2, GRB10, LARGE1, PSG8,
TRIP13, LTBP1, ALDH3B2, CDCP1, TLCD4, STMN3, ZNF429, AQP3, PERP, VEGFC, DHRS3, H3C15, MED1, SLC1A4, TCEA3, ANO1, CDK12, EXT1, TJP3, BAG2, PM20D2, ITPRIP, FRS2, GHR, KRT23,
CHRNB1, GGT6, MYO1B, NOTCH3, DCBLD2, BCAS1, TNS4, ZNF670, PLEKHF1, ST6GALNAC2, CCN2, SLC39A6, GUCY1B1, CYP1B1, CYFIP2, ANTXR1, LUC7L3, ELK3, PPL, SERPINB8, BRF2, SLC45A3, SMC1A, HINT2, SLC16A1,
LTO1, PIP4K2B, DSG2, MFGE8, FRMD6, BMERB1, FERMT2, CAVIN1, TRIM6, MAPT, MEST, PHGDH, NECTIN4, GNE, MYLIP, SAT1, BRIP1, TNFSF15, KLK5, KRT80, PLAU, TRPV6, TP53INP1, TMEM98, EPB41L2,
MMP2, PSG7, REPS2, TMEM40, WNT5A, SLC12A2, SFN, PPP1R3C, SNAI2, SULF2, TESK1, FABP5, RAB34, RAB38, COX6C, PLAAT3, DHRS2, MPP2, PDK2, DCPH1, SYDE1, CD70, CXCL1, GPR160, ARL4C,
EGR1, DGAT2, SNX16, IL27RA, PEG10, ALG8, SLC16A6, GPT2, CCNE1, LYN, KLHL2, RHOB, FAM171B, S100A2, COL5A3, COBL, TBC1D2, CRIP1, ACER3, CST3, B4GALNT1, PLK2, ATP7B, SORT1, SLC39A11,
CA12, GPRC5B, NSD3, LPAR3, DDIT4, EEF1A2, FKBP10, ALG12, NNT, P2RY6, IFI27L1, CIART, SLC44A4, CTSV, SERPINA1, PLAC8, TTC39B, RHPN2P1, HOXB2, MLPH, HSPA2, TRIM2, GLIPR1, ACOT4, RAC2,
FMOD, RASD1, CNTNAP3C, XYLT1, COL4A2, MSLN, ADD2, ELL2, PLCB1, MME, DLG5, CLSTN2, DAPK1, NIBAN1, EIF4E3, BNC1, CASP4, MT2A, RDH10, LAMB3, PLEKHB1, OSMR, SRARP, ELAPOR2, MGLL,
WFDC2, EIF5A2, RBP1, GDPD3, H3C14, BARX2, SUSD2, SPRY2, S100A9, TRIB1, PREP, AKR1C4, EFR3B, FCGRT, CKB, RNF152, NREP, RHOD, SEC14L2, GABRE, KRT7, ATP6V1B1, EML1, PCGF2, NDUFC2-KCTD14,
NEDD9, IFI27L2, ETNK2, ARNT2, CAPG, ICA1, ALDOC, CIDEB, PREX1, ABLIM3, TDRD1, CBS, CADPS2, NRG1, ADGRA2, INAVA, MLLT11, BGN, DNAJA4, PRKCA, SH3KBP1, FN1, DUSP1, EPN3, ANPEP,
GGT3P, RBMS3, RERG, CUL4B, SRPX, TNFRSF10D, PRLR, SLC16A7, CHAC1, MFAP2, PSCA, HIPK1, NCAM2, HERC6, ALDH1L2, KRT10, PIGS, ZNF347, B3GALNT1, PYHIN1, NDRG1, TOB1, ITGA6, PSMD6, SLC4A8,
STEAP4, KRT13, GGT5, USP18, SPDEF, MPP7, EMP3, TPD52, SEMA7A, MRC2, SGCB, PLA2G10, PLOD2, PCDHGB1, ITGA2, KRT86, FABP5P3, MECOM, BMP4, STRA6, SCCPDH, SMURF2, SPNS2, APBA2, AZGP1,
PRR15, DNAJC15, CNN3, CAVIN3, FRRS1, BAMBI, NRARP, TBX3, TMEM94, GSTM1, TXNIP, SOWAHA, KRT19, SLC2A10, NLRP2, ACSS1, ADAMTS2, IFITM3, IMPA1, KRT16, TP53, SLC7A11, NKAIN1, RHOBTB3, GALNT7,
RAD51C, LRRC3, TNFRSF10B, GPAT3, SELENOP, ABCD3, MIA3, IGFBP4, TNFAIP2, HACE1, ZNF506, PRR15L, NABP1, CDH13, IRF1, GPRC5A, GALNT14, SPHK1, IGFBP7, ZNF880, LDHB, F2R, CHN1, FGFBP1, SDC1,
SQOR, SUSD4, UNC5B, THBS3, TMEM64, NT5E, TRPS1, TMC4, AVPI1, PCP4, ACTG2, SIM2, TUBA1A, COL1A1, ALDH4A1, ABCC5, FOXP4, THAP12, TGFB1, ZNF735, RBL2, BCAM, DOP1B, CDK5RAP3, SDHAF3,
GDF15, TRIM29, MMP15, CPD, KLF4, RECQL5, TMEM86A, PRNP, SCGB2A1, CDA, SGPP2, ENO2, RNF43, PHF8, TTC19, LGALS9C, FADS1, RARA, SEMA3C, EMB, USP32, LIPH, MNDA, CYB5R2, CDH2,
LTBP2, NBN, CSF1, SLC39A8, PRMT6, SORL1, CLIP4, GATA3, TGFA, TGFB1I1, FBLN1, BDKRB2, TMPRSS3, SESTD1, LOXL1, TINAGL1, NAV1, SLFN11, RPS6KB1, RAB25, SLC35A3, ITGB6, NTN4, SCNN1A, ADD3,
BCAS2, UGDH, APOD, EMP1, PTBP2, CAV2, EMSY, FAS, AREG, IRAK2, FBXL7, DNMBP, ACSL1, MACROH2A2, FBN1, LMO7, LSM1, APOBEC3G, CLDN7, SERPINE1, TIMP2, PSMB9, FAM171A1, DDAH1, STARD3,
NLRP7, PSTPIP2, CALD1, TNFRSF10C, SPRY1, PKP1, ZNF703, SRPX2, SYK, PHLDB2, FSTL3, IL1RAP, ITPRID2, ARRB1, RNF19A, CCL28, CSF3, SOCS2, GGTLC1, PYGL, LARP6, SIDT1, MICAL2, FLVCR2, PAPSS2,
BICC1, PLCE1, CTSC, NUCB2, TMEM63A, APPBP2, BCAT1, CRAT, AXL, ID1, SORD, KLK8, ACY3, IDH2, RANBP6, IRF9, PLXNA2, ABCA3, NAV2, SH3RF2, PDCD4, LCN2, FAM234B, GPD1L, INTS4,
PARP9, PCDHB2, BMAL2, SACK1A, CASP5, CEACAM5, GAB4, OAS3, PAK1, TMPRSS2, KIF16B, B3GNT7, ARHGEF28, CDC42EP3, H1-1, ELF3, ETS2, ARHGAP23, PARP14, APOBEC3D, PLIN2, NR4A1, INHBA, GCLM, HOXC12,
NPNT, SPTSSB, ATP8B1, DSC3, DTX4, SDF2, NRAS, RNF38, SLC26A2, PGM1, S100A14, CDYL2, HMGCS2, FBXO32, CTSL, FGFR2, LAMA3, LHFPL6, COL4A1, CRABP2, TUBB6, LIF, SLFN13, SULT2B1, B3GNT5,
CYP4F12, BMP1, PPM1D, SFRP1, ELF5, CEACAM1, GGT2P, EREG, LACTB2, PFKFB3, MUC15, KAT6A, PCDHGB5, DGKA, CTSB, ZNF665, CMBL, KRT6A, POGLUT3, LIMCH1, ECHDC1, P2RX5, SATB2, TTC39A, PLPBP,
RGP1, IL1R1, CYBA, LGALS3BP, KHDRBS3, TOX3, PMP22, CHMP4C, PTAFR, PAM, NRSN2, ZNF652, ASRGL1, COL5A1, AKR1C2, TM7SF2, KIAA0040, MET, CEACAM6, CASKIN2, SYNC, ST6GALNAC5, DUSP6, CALML5, ITPR1,
RCN3, SPOCK1, HMOX1, SYT8, S100A8, NOG, FSTL1, DUSP10, EHD2, PLTP, MCAM, PDP1, IGF2BP3, KCNAB2, CRIP2, CES2, B4GALNT3, TENT5C, SECTM1, ZNF689, POP4, GPC4, XPO7, MAN1A1, DENND2D,
SPRY4, ME1, TSEN54, ANXA9, GAREM1, FXYD5, C3, CLCA2, SERPINA3, MPP1, AR, ACTA2, GNG12, GABRA3, CTSH, THBS1, STOM, OGFRL1, ITGA3, JAG1, ANKH, CYBRD1, APOBEC3B, EPHX1, TINCR,
GALNT6, XRRA1, MUC1, GAL, OXCT1, PCOLCE, LIPG, MID1, UNC13B, TSKU, ERRFI1, CCDC125, SLFN5, LRP5, HTRA1, LRP1, MEGF9, PTGES, ARHGAP29, PLS3, GPX1, SLC52A3, DSG3, ZNF512, KIF1A,
HS6ST2, SYDE2, CALB2, SLC9A2, PSG1, ST6GAL1, RND3, FAM120C, ST3GAL2, CLDN3, KRT17, SNCG, SLC19A2, TGFB2, GTF2H2, RASD2, PNPLA3, MSL1, NOTCH1, CCN1, GOLM1, PRKAA2, NDUFAF6, ALDH1A3, HCAR1,
ORMDL3, WWP1, DPYSL2, KIRREL1, HDAC2, HILPDA, ANXA3, CNKSR3, SPATA20, GPNMB, HEATR6, REEP1, TSPAN13, ABCC2, TIMP1, ICAM1, LASP1, GUCY1A2, MTARC1, SLC16A14, RAPGEFL1, EGFR, TC2N, PGF, ZDBF2,
PSAT1, PSG9, TPD52L1, COL12A1, PXMP4, SLC6A15, DST, AKT3, MPZL2, NFE2L1, CX3CL1, ERMP1, HSPA4L, TGM2, IFI35, PRSS8, NEO1, PKP2, GSTM5, GBE1, COPZ2, USP41P, CLIC3, TIMP3, DUSP4,
KIF13B, RTN4IP1, LY6K, MSN, IFITM1, DKK3, SYTL2, TSPAN15, HGD, SESN3, AFF3, ABCC3, FGFR4, SACS, KRT4, LLGL2, SERPINB5, PBX1, THRA, CASC3, SLC43A3, DAB2, RET, SPTLC3, RIPK4,
SLC27A2, CXCL2, PRICKLE1, IFI27, ITGA5, S100A4, GAS6, CDH1, PHLPP1, DNAJB4, UNC13D, PLXND1, ARRDC4, F2RL1, PXDC1, MX2, S100A3, ADGRG6, SYT12, APOBEC3F, TESMIN, CHDH, PSG3, TOM1L1, TM4SF1,
PPP1R1B, ABAT, MAML2, LAMB1, HLA-DMA, ATP8B2, INPP5J, DZIP1, ANXA6, PIP, ADAM19, FGFR3, CDH3, GSTM3, EEIG2, ADGRF1, CACNG4, ASS1, ABCC4, SLC7A2, H3C2, SH3BGRL, FNBP1L, MYB, DNM1,
PTGR1, CA2, MSX2, MTSS1, COPS8, UGT8, NCOA1, SGK1, PLEKHA2, GSDME, CLDN1, KITLG, ELOVL2, EPHA4, SERPINE2, ADGRL2, COTL1, PADI2, KREMEN1, AHNAK2, OSBP2, EVA1C, PLXDC2, CFL2, SCGB2A2,
B3GNT3, TFAP2B, MXRA8, NBL1, MICOS10-NBL1, SLC9B2, EDIL3, AKR1C3, ATP10D, SHOC2, CHML, KCNMA1, RCAN1, IRF6, NAT9, EFNB2, PSG4, GGTLC2, SERPINH1, KLF5, GUCY1A1, ULBP1, ASH2L, MLKL, DEGS2,
KRT6B, AKR1C1, LIFR, ETV5, MYO5C, CDK6, ELAPOR1, A4GALT, SYT7, ZBTB38, MB, ROR2, FYN, FOS, TMC5, TMEM164, IGFBP5, MIPEP, DSC2, INPP4B, PRODH, WWTR1, DPYD, ESR1, MATN2,
XBP1, SRD5A1, EHF, ATP1A3, INTS2, PDLIM1, BPIFB1, ISOC1, DSE, CPT1A, CLU, PGAP3, BTG2, TSPYL5, RAB31, PTPRM, CPA4, ADAMTS15, MOCOS, SNF8, STARD10, CACNA1D, GPX2, MISP, ENPP1,
ID4

Study: PMC3937590
